STING-associated vasculopathy with onset in infancy
Rattus norvegicus, Rat Genome Database disease ontology annotations

An autoimmune disease of the cardiovascular system characterized by onset in infancy of autoinflammatory vasculopathy causing severe skin lesions, particularly affecting the face, ears, nose, and digits, and resulting in ulceration, eschar formation, necrosis, and, in some cases, amputation that has material basis in heterozygous gain of function mutation in the TMEM173 gene on chromosome 5q31.

Identifier: DOID:0111457
Synonyms: SAVI; STING-associated vasculopathy, infantile-onset
Parent terms: is a autosomal dominant disease; is a autoimmune disease of cardiovascular system; is a vascular disease; is a Hereditary Autoinflammatory Diseases
Evidence codes: ISO sequence orthology; ISS sequence or structural similarity

Genes annotated directly (1):
- Sting1 (stimulator of interferon response cGAMP interactor 1): ISO from OMIM; ISO from ClinVar PMID:16199547; ISS from MouseDO
